Disease: Machado-Joseph disease
Species: Mus musculus
Database: Rat Genome Database disease ontology annotations
Description: An autosomal dominant cerebellar ataxia that is characterized by slow degeneration of the hindbrain and has material basis in expansion of CAG triplet repeats (glutamine) in the ATXN3 gene.
Identifier: DOID:1440
Synonyms: autosomal dominant striatonigral degeneration; Azorean ataxia; Azorean disease; Azorean Neurologic Disease; Joseph Azorean Disease; Joseph Disease
Parent terms: is a autosomal dominant cerebellar ataxia
Evidence codes: IAGP association of genotype and phenotype; IEP expression pattern; ISO sequence orthology

Genes annotated directly (5):
- Atxn3 (ataxin 3): IAGP from MouseDO; ISO from OMIM; ISO PMID:18385100; 4 more | susceptibility, ISO PMID:7874163 | treatment, ISO PMID:20308049
- Becn1 (beclin 1, autophagy related): IEP PMID:21478185; ISO PMID:21478185
- S100b (S100 protein, beta polypeptide, neural): ISO PMID:21743141
- Slc18a2 (solute carrier family 18 (vesicular monoamine), member 2): ISO PMID:18385100
- Th (tyrosine hydroxylase): ISO PMID:18385100
